Olfactory transduction
Homo sapiens, miEAA, KEGG mature

microRNAs (905):
hsa-let-7a-2-3p hsa-let-7a-5p hsa-let-7b-5p hsa-let-7c-3p hsa-let-7d-3p hsa-let-7e-5p hsa-let-7f-5p hsa-let-7g-3p hsa-miR-1-3p hsa-miR-101-3p hsa-miR-103a-3p hsa-miR-106a-3p hsa-miR-106a-5p hsa-miR-106b-5p hsa-miR-10a-5p hsa-miR-10b-5p hsa-miR-1193 hsa-miR-1206 hsa-miR-1207-5p hsa-miR-1208 hsa-miR-122-5p hsa-miR-1227-3p hsa-miR-1228-3p hsa-miR-122b-3p hsa-miR-122b-5p
hsa-miR-1233-5p hsa-miR-1236-5p hsa-miR-1237-5p hsa-miR-124-3p hsa-miR-1245b-5p hsa-miR-1246 hsa-miR-1247-3p hsa-miR-1248 hsa-miR-1250-3p hsa-miR-1251-3p hsa-miR-1252-5p hsa-miR-1253 hsa-miR-125a-3p hsa-miR-125b-5p hsa-miR-1261 hsa-miR-1264 hsa-miR-1266-5p hsa-miR-1268a hsa-miR-1268b hsa-miR-1269a hsa-miR-1269b hsa-miR-127-3p hsa-miR-1270 hsa-miR-1271-5p hsa-miR-1275
hsa-miR-1276 hsa-miR-1277-5p hsa-miR-1279 hsa-miR-128-3p hsa-miR-1285-3p hsa-miR-1287-5p hsa-miR-129-5p hsa-miR-1290 hsa-miR-1292-3p hsa-miR-1296-3p hsa-miR-1296-5p hsa-miR-1297 hsa-miR-1298-3p hsa-miR-1301-3p hsa-miR-1302 hsa-miR-1303 hsa-miR-1304-3p hsa-miR-1304-5p hsa-miR-1305 hsa-miR-130a-3p hsa-miR-130a-5p hsa-miR-130b-3p hsa-miR-132-3p hsa-miR-1323 hsa-miR-1324
hsa-miR-133a-3p hsa-miR-133b hsa-miR-1343-5p hsa-miR-140-3p hsa-miR-142-3p hsa-miR-142-5p hsa-miR-143-3p hsa-miR-1468-3p hsa-miR-146a-3p hsa-miR-146b-5p hsa-miR-1470 hsa-miR-148a-3p hsa-miR-148b-3p hsa-miR-149-3p hsa-miR-149-5p hsa-miR-150-5p hsa-miR-153-5p hsa-miR-15a-5p hsa-miR-15b-5p hsa-miR-16-5p hsa-miR-17-3p hsa-miR-17-5p hsa-miR-181a-5p hsa-miR-181b-5p hsa-miR-181c-5p
hsa-miR-181d-5p hsa-miR-182-5p hsa-miR-1825 hsa-miR-1827 hsa-miR-183-5p hsa-miR-185-3p hsa-miR-185-5p hsa-miR-186-3p hsa-miR-186-5p hsa-miR-18a-3p hsa-miR-18b-3p hsa-miR-1909-3p hsa-miR-190a-3p hsa-miR-190a-5p hsa-miR-190b-5p hsa-miR-191-5p hsa-miR-1910-3p hsa-miR-1911-5p hsa-miR-1914-3p hsa-miR-1915-5p hsa-miR-192-5p hsa-miR-193b-5p hsa-miR-194-3p hsa-miR-195-5p hsa-miR-196a-3p
hsa-miR-196a-5p hsa-miR-196b-5p hsa-miR-1972 hsa-miR-1976 hsa-miR-199a-5p hsa-miR-199b-5p hsa-miR-19a-3p hsa-miR-19a-5p hsa-miR-19b-1-5p hsa-miR-19b-2-5p hsa-miR-19b-3p hsa-miR-200c-5p hsa-miR-203a-3p hsa-miR-203b-3p hsa-miR-204-3p hsa-miR-204-5p hsa-miR-2052 hsa-miR-2053 hsa-miR-206 hsa-miR-20a-5p hsa-miR-20b-3p hsa-miR-20b-5p hsa-miR-21-3p hsa-miR-211-3p hsa-miR-211-5p
hsa-miR-2114-5p hsa-miR-2115-5p hsa-miR-2116-3p hsa-miR-2117 hsa-miR-212-3p hsa-miR-214-3p hsa-miR-216a-3p hsa-miR-218-5p hsa-miR-219a-5p hsa-miR-22-3p hsa-miR-221-5p hsa-miR-223-5p hsa-miR-2276-3p hsa-miR-2276-5p hsa-miR-2277-3p hsa-miR-2278 hsa-miR-2355-3p hsa-miR-2392 hsa-miR-23a-3p hsa-miR-23b-3p hsa-miR-23c hsa-miR-24-3p hsa-miR-2467-3p hsa-miR-2467-5p hsa-miR-25-3p
hsa-miR-26a-5p hsa-miR-26b-5p hsa-miR-27b-3p hsa-miR-27b-5p hsa-miR-298 hsa-miR-29a-3p hsa-miR-29b-3p hsa-miR-29c-3p hsa-miR-301a-3p hsa-miR-301b-3p hsa-miR-302a-3p hsa-miR-302a-5p hsa-miR-302b-3p hsa-miR-302b-5p hsa-miR-302c-3p hsa-miR-302c-5p hsa-miR-302d-3p hsa-miR-302d-5p hsa-miR-302e hsa-miR-3064-3p hsa-miR-3064-5p hsa-miR-30a-3p hsa-miR-30c-5p hsa-miR-30d-3p hsa-miR-30e-3p
hsa-miR-3120-3p hsa-miR-3120-5p hsa-miR-3123 hsa-miR-3135a hsa-miR-3135b hsa-miR-3136-5p hsa-miR-3138 hsa-miR-3140-3p hsa-miR-3142 hsa-miR-3148 hsa-miR-3150a-3p hsa-miR-3150b-3p hsa-miR-3153 hsa-miR-3154 hsa-miR-3155a hsa-miR-3155b hsa-miR-3156-3p hsa-miR-3161 hsa-miR-3163 hsa-miR-3166 hsa-miR-3167 hsa-miR-3175 hsa-miR-3177-5p hsa-miR-3183 hsa-miR-3184-5p
hsa-miR-3185 hsa-miR-3187-5p hsa-miR-3188 hsa-miR-3189-3p hsa-miR-3191-5p hsa-miR-3192-5p hsa-miR-3194-3p hsa-miR-32-3p hsa-miR-32-5p hsa-miR-3202 hsa-miR-320a-3p hsa-miR-324-5p hsa-miR-326 hsa-miR-329-5p hsa-miR-330-5p hsa-miR-331-3p hsa-miR-335-3p hsa-miR-335-5p hsa-miR-338-3p hsa-miR-339-5p hsa-miR-33a-3p hsa-miR-340-5p hsa-miR-342-3p hsa-miR-3606-3p hsa-miR-3606-5p
hsa-miR-361-3p hsa-miR-3611 hsa-miR-3612 hsa-miR-3613-3p hsa-miR-3614-5p hsa-miR-3616-3p hsa-miR-3616-5p hsa-miR-3617-5p hsa-miR-3619-3p hsa-miR-3619-5p hsa-miR-3622a-3p hsa-miR-3622a-5p hsa-miR-3622b-3p hsa-miR-3622b-5p hsa-miR-363-3p hsa-miR-3659 hsa-miR-365a-3p hsa-miR-3660 hsa-miR-3663-5p hsa-miR-3664-3p hsa-miR-3664-5p hsa-miR-3665 hsa-miR-3666 hsa-miR-367-3p hsa-miR-3671
hsa-miR-3672 hsa-miR-3679-3p hsa-miR-3680-3p hsa-miR-3681-3p hsa-miR-3682-5p hsa-miR-3686 hsa-miR-3689d hsa-miR-369-3p hsa-miR-3691-3p hsa-miR-3692-3p hsa-miR-371a-5p hsa-miR-371b-5p hsa-miR-372-3p hsa-miR-372-5p hsa-miR-373-3p hsa-miR-373-5p hsa-miR-374c-5p hsa-miR-377-5p hsa-miR-382-3p hsa-miR-382-5p hsa-miR-383-3p hsa-miR-3907 hsa-miR-3912-3p hsa-miR-3913-3p hsa-miR-3914
hsa-miR-3922-5p hsa-miR-3924 hsa-miR-3925-5p hsa-miR-3928-3p hsa-miR-3934-5p hsa-miR-3942-3p hsa-miR-3975 hsa-miR-3978 hsa-miR-409-3p hsa-miR-410-3p hsa-miR-411-5p hsa-miR-421 hsa-miR-423-5p hsa-miR-424-5p hsa-miR-4252 hsa-miR-4253 hsa-miR-4257 hsa-miR-4260 hsa-miR-4262 hsa-miR-4269 hsa-miR-4270 hsa-miR-4271 hsa-miR-4273 hsa-miR-4279 hsa-miR-4280
hsa-miR-4282 hsa-miR-4284 hsa-miR-4295 hsa-miR-4298 hsa-miR-4299 hsa-miR-4301 hsa-miR-4302 hsa-miR-4304 hsa-miR-4306 hsa-miR-431-5p hsa-miR-4310 hsa-miR-4311 hsa-miR-4314 hsa-miR-4316 hsa-miR-432-3p hsa-miR-432-5p hsa-miR-4328 hsa-miR-4418 hsa-miR-4421 hsa-miR-4423-3p hsa-miR-4426 hsa-miR-4428 hsa-miR-4433a-3p hsa-miR-4439 hsa-miR-4441
hsa-miR-4443 hsa-miR-4447 hsa-miR-4450 hsa-miR-4453 hsa-miR-4455 hsa-miR-4465 hsa-miR-4469 hsa-miR-4472 hsa-miR-4476 hsa-miR-4488 hsa-miR-4490 hsa-miR-4493 hsa-miR-4494 hsa-miR-4509 hsa-miR-450a-1-3p hsa-miR-450b-3p hsa-miR-450b-5p hsa-miR-4514 hsa-miR-4517 hsa-miR-4518 hsa-miR-452-3p hsa-miR-4520-3p hsa-miR-4522 hsa-miR-4524a-3p hsa-miR-4524b-3p
hsa-miR-4525 hsa-miR-4526 hsa-miR-4529-3p hsa-miR-4530 hsa-miR-4531 hsa-miR-4533 hsa-miR-4534 hsa-miR-4537 hsa-miR-4538 hsa-miR-4539 hsa-miR-454-3p hsa-miR-455-3p hsa-miR-4635 hsa-miR-4639-3p hsa-miR-4639-5p hsa-miR-4640-3p hsa-miR-4644 hsa-miR-4645-3p hsa-miR-4645-5p hsa-miR-4646-5p hsa-miR-4647 hsa-miR-4649-3p hsa-miR-4649-5p hsa-miR-4650-5p hsa-miR-4659a-3p
hsa-miR-4659b-3p hsa-miR-4662a-3p hsa-miR-4662b hsa-miR-4665-5p hsa-miR-4667-3p hsa-miR-4668-3p hsa-miR-4668-5p hsa-miR-4671-3p hsa-miR-4673 hsa-miR-4676-5p hsa-miR-4677-5p hsa-miR-4678 hsa-miR-4680-5p hsa-miR-4683 hsa-miR-4688 hsa-miR-4690-3p hsa-miR-4692 hsa-miR-4693-3p hsa-miR-4695-5p hsa-miR-4696 hsa-miR-4697-5p hsa-miR-4698 hsa-miR-4699-3p hsa-miR-4704-5p hsa-miR-4708-5p
hsa-miR-4709-3p hsa-miR-4709-5p hsa-miR-4710 hsa-miR-4711-5p hsa-miR-4713-3p hsa-miR-4714-3p hsa-miR-4715-3p hsa-miR-4716-3p hsa-miR-4717-5p hsa-miR-4722-3p hsa-miR-4722-5p hsa-miR-4723-3p hsa-miR-4723-5p hsa-miR-4724-5p hsa-miR-4725-3p hsa-miR-4728-5p hsa-miR-4729 hsa-miR-4733-3p hsa-miR-4733-5p hsa-miR-4736 hsa-miR-4742-3p hsa-miR-4742-5p hsa-miR-4746-3p hsa-miR-4747-5p hsa-miR-4753-3p
hsa-miR-4753-5p hsa-miR-4755-3p hsa-miR-4755-5p hsa-miR-4760-3p hsa-miR-4761-5p hsa-miR-4762-5p hsa-miR-4763-3p hsa-miR-4765 hsa-miR-4766-5p hsa-miR-4768-3p hsa-miR-4770 hsa-miR-4773 hsa-miR-4775 hsa-miR-4777-5p hsa-miR-4778-5p hsa-miR-4779 hsa-miR-4783-5p hsa-miR-4784 hsa-miR-4786-3p hsa-miR-4793-3p hsa-miR-4794 hsa-miR-4795-5p hsa-miR-4797-5p hsa-miR-4802-3p hsa-miR-483-3p
hsa-miR-483-5p hsa-miR-484 hsa-miR-485-5p hsa-miR-486-3p hsa-miR-489-3p hsa-miR-490-5p hsa-miR-491-5p hsa-miR-493-3p hsa-miR-493-5p hsa-miR-494-3p hsa-miR-495-5p hsa-miR-497-5p hsa-miR-499b-5p hsa-miR-5000-5p hsa-miR-5001-3p hsa-miR-5006-3p hsa-miR-5008-5p hsa-miR-5009-5p hsa-miR-500a-3p hsa-miR-500a-5p hsa-miR-500b-3p hsa-miR-501-5p hsa-miR-5010-5p hsa-miR-5011-5p hsa-miR-502-5p
hsa-miR-505-3p hsa-miR-505-5p hsa-miR-507 hsa-miR-508-5p hsa-miR-5087 hsa-miR-5088-3p hsa-miR-509-3-5p hsa-miR-509-5p hsa-miR-5093 hsa-miR-510-3p hsa-miR-510-5p hsa-miR-511-3p hsa-miR-512-3p hsa-miR-513a-3p hsa-miR-513a-5p hsa-miR-513b-5p hsa-miR-513c-3p hsa-miR-513c-5p hsa-miR-515-5p hsa-miR-5186 hsa-miR-5187-5p hsa-miR-5189-5p hsa-miR-518a-5p hsa-miR-518c-5p hsa-miR-518d-5p
hsa-miR-518e-5p hsa-miR-518f-5p hsa-miR-5190 hsa-miR-5191 hsa-miR-5192 hsa-miR-5194 hsa-miR-5196-5p hsa-miR-5197-3p hsa-miR-5197-5p hsa-miR-519a-3p hsa-miR-519a-5p hsa-miR-519b-3p hsa-miR-519b-5p hsa-miR-519c-3p hsa-miR-519c-5p hsa-miR-519d-3p hsa-miR-519d-5p hsa-miR-519e-5p hsa-miR-520a-3p hsa-miR-520b-3p hsa-miR-520c-3p hsa-miR-520c-5p hsa-miR-520d-3p hsa-miR-520e-3p hsa-miR-520f-3p
hsa-miR-520g-3p hsa-miR-520g-5p hsa-miR-520h hsa-miR-522-5p hsa-miR-523-5p hsa-miR-525-3p hsa-miR-526a-5p hsa-miR-526b-3p hsa-miR-527 hsa-miR-532-3p hsa-miR-539-5p hsa-miR-541-3p hsa-miR-542-3p hsa-miR-548a-3p hsa-miR-548a-5p hsa-miR-548aa hsa-miR-548ab hsa-miR-548ac hsa-miR-548ad-5p hsa-miR-548ae-3p hsa-miR-548ae-5p hsa-miR-548ag hsa-miR-548ah-3p hsa-miR-548ai hsa-miR-548aj-3p
hsa-miR-548aj-5p hsa-miR-548ak hsa-miR-548am-3p hsa-miR-548am-5p hsa-miR-548an hsa-miR-548ao-5p hsa-miR-548ap-3p hsa-miR-548ap-5p hsa-miR-548aq-3p hsa-miR-548aq-5p hsa-miR-548ar-3p hsa-miR-548ar-5p hsa-miR-548as-3p hsa-miR-548as-5p hsa-miR-548at-3p hsa-miR-548au-5p hsa-miR-548av-5p hsa-miR-548aw hsa-miR-548ax hsa-miR-548ay-3p hsa-miR-548ay-5p hsa-miR-548az-3p hsa-miR-548b-5p hsa-miR-548ba hsa-miR-548bb-3p
hsa-miR-548bb-5p hsa-miR-548c-3p hsa-miR-548c-5p hsa-miR-548d-3p hsa-miR-548d-5p hsa-miR-548e-3p hsa-miR-548f-3p hsa-miR-548f-5p hsa-miR-548g-5p hsa-miR-548h-3p hsa-miR-548h-5p hsa-miR-548i hsa-miR-548j-3p hsa-miR-548j-5p hsa-miR-548k hsa-miR-548l hsa-miR-548o-3p hsa-miR-548o-5p hsa-miR-548t-3p hsa-miR-548w hsa-miR-548x-3p hsa-miR-548x-5p hsa-miR-548y hsa-miR-548z hsa-miR-550a-3p
hsa-miR-550b-2-5p hsa-miR-554 hsa-miR-556-5p hsa-miR-557 hsa-miR-5571-5p hsa-miR-5580-3p hsa-miR-5582-3p hsa-miR-5582-5p hsa-miR-5585-5p hsa-miR-5586-3p hsa-miR-5587-5p hsa-miR-5588-3p hsa-miR-5589-3p hsa-miR-559 hsa-miR-5590-3p hsa-miR-5590-5p hsa-miR-561-5p hsa-miR-564 hsa-miR-568 hsa-miR-5682 hsa-miR-5685 hsa-miR-569 hsa-miR-5690 hsa-miR-5692a hsa-miR-5693
hsa-miR-5695 hsa-miR-5696 hsa-miR-5698 hsa-miR-5699-3p hsa-miR-5699-5p hsa-miR-570-3p hsa-miR-570-5p hsa-miR-5700 hsa-miR-5701 hsa-miR-573 hsa-miR-574-5p hsa-miR-575 hsa-miR-579-3p hsa-miR-582-5p hsa-miR-583 hsa-miR-585-5p hsa-miR-586 hsa-miR-589-3p hsa-miR-590-3p hsa-miR-593-5p hsa-miR-595 hsa-miR-598-3p hsa-miR-599 hsa-miR-602 hsa-miR-605-3p
hsa-miR-607 hsa-miR-6077 hsa-miR-6079 hsa-miR-6085 hsa-miR-6086 hsa-miR-6088 hsa-miR-6089 hsa-miR-609 hsa-miR-612 hsa-miR-6124 hsa-miR-6125 hsa-miR-6126 hsa-miR-613 hsa-miR-6134 hsa-miR-615-3p hsa-miR-616-5p hsa-miR-619-3p hsa-miR-619-5p hsa-miR-620 hsa-miR-623 hsa-miR-625-5p hsa-miR-629-5p hsa-miR-634 hsa-miR-636 hsa-miR-638
hsa-miR-641 hsa-miR-642a-3p hsa-miR-642a-5p hsa-miR-642b-3p hsa-miR-648 hsa-miR-6499-3p hsa-miR-650 hsa-miR-6500-3p hsa-miR-6501-3p hsa-miR-6503-3p hsa-miR-6504-5p hsa-miR-6505-5p hsa-miR-6506-5p hsa-miR-6511a-5p hsa-miR-6512-3p hsa-miR-6516-5p hsa-miR-653-5p hsa-miR-654-5p hsa-miR-655-3p hsa-miR-658 hsa-miR-661 hsa-miR-664a-3p hsa-miR-664a-5p hsa-miR-664b-3p hsa-miR-665
hsa-miR-668-3p hsa-miR-671-5p hsa-miR-6715a-3p hsa-miR-6715b-5p hsa-miR-6720-3p hsa-miR-6720-5p hsa-miR-6721-5p hsa-miR-6722-3p hsa-miR-6727-3p hsa-miR-6728-3p hsa-miR-6728-5p hsa-miR-6729-5p hsa-miR-6731-3p hsa-miR-6733-3p hsa-miR-6733-5p hsa-miR-6734-5p hsa-miR-6735-3p hsa-miR-6738-5p hsa-miR-6739-3p hsa-miR-6739-5p hsa-miR-6743-5p hsa-miR-6746-5p hsa-miR-6747-3p hsa-miR-6747-5p hsa-miR-6749-3p
hsa-miR-6752-3p hsa-miR-6754-5p hsa-miR-676-3p hsa-miR-6760-3p hsa-miR-6763-5p hsa-miR-6764-3p hsa-miR-6765-5p hsa-miR-6769a-3p hsa-miR-6769b-3p hsa-miR-6771-5p hsa-miR-6776-3p hsa-miR-6776-5p hsa-miR-6778-3p hsa-miR-6778-5p hsa-miR-6779-5p hsa-miR-6780a-3p hsa-miR-6780b-5p hsa-miR-6783-5p hsa-miR-6785-5p hsa-miR-6791-3p hsa-miR-6792-5p hsa-miR-6794-3p hsa-miR-6794-5p hsa-miR-6795-5p hsa-miR-6796-3p
hsa-miR-6798-5p hsa-miR-6799-5p hsa-miR-6801-3p hsa-miR-6801-5p hsa-miR-6804-5p hsa-miR-6807-5p hsa-miR-6808-5p hsa-miR-6809-3p hsa-miR-6810-3p hsa-miR-6813-3p hsa-miR-6817-3p hsa-miR-6821-5p hsa-miR-6822-3p hsa-miR-6824-3p hsa-miR-6825-5p hsa-miR-6828-5p hsa-miR-6829-3p hsa-miR-6829-5p hsa-miR-6830-5p hsa-miR-6832-5p hsa-miR-6834-3p hsa-miR-6836-3p hsa-miR-6838-5p hsa-miR-6839-3p hsa-miR-6840-3p
hsa-miR-6841-3p hsa-miR-6843-3p hsa-miR-6845-3p hsa-miR-6846-5p hsa-miR-6847-5p hsa-miR-6848-3p hsa-miR-6848-5p hsa-miR-6849-3p hsa-miR-6851-3p hsa-miR-6851-5p hsa-miR-6857-5p hsa-miR-6859-3p hsa-miR-6860 hsa-miR-6861-5p hsa-miR-6862-5p hsa-miR-6864-3p hsa-miR-6867-5p hsa-miR-6868-5p hsa-miR-6870-5p hsa-miR-6871-3p hsa-miR-6873-3p hsa-miR-6873-5p hsa-miR-6875-3p hsa-miR-6876-5p hsa-miR-6878-3p
hsa-miR-6880-5p hsa-miR-6881-3p hsa-miR-6882-5p hsa-miR-6883-5p hsa-miR-6884-5p hsa-miR-6886-3p hsa-miR-6887-3p hsa-miR-6887-5p hsa-miR-6888-3p hsa-miR-6888-5p hsa-miR-6890-3p hsa-miR-6892-3p hsa-miR-6893-5p hsa-miR-6895-5p hsa-miR-7-5p hsa-miR-7106-5p hsa-miR-7110-3p hsa-miR-7111-3p hsa-miR-7111-5p hsa-miR-7112-3p hsa-miR-7156-5p hsa-miR-7157-5p hsa-miR-7158-3p hsa-miR-7159-5p hsa-miR-744-5p
hsa-miR-7515 hsa-miR-759 hsa-miR-760 hsa-miR-761 hsa-miR-764 hsa-miR-765 hsa-miR-766-3p hsa-miR-766-5p hsa-miR-767-5p hsa-miR-769-3p hsa-miR-769-5p hsa-miR-7703 hsa-miR-7847-3p hsa-miR-7850-5p hsa-miR-7851-3p hsa-miR-7856-5p hsa-miR-7977 hsa-miR-8054 hsa-miR-8055 hsa-miR-8057 hsa-miR-8058 hsa-miR-8063 hsa-miR-8064 hsa-miR-8065 hsa-miR-8073
hsa-miR-8082 hsa-miR-8485 hsa-miR-873-3p hsa-miR-873-5p hsa-miR-874-5p hsa-miR-876-3p hsa-miR-876-5p hsa-miR-877-3p hsa-miR-877-5p hsa-miR-889-3p hsa-miR-890 hsa-miR-891a-5p hsa-miR-891b hsa-miR-892c-5p hsa-miR-9-5p hsa-miR-921 hsa-miR-92a-2-5p hsa-miR-92a-3p hsa-miR-92b-3p hsa-miR-93-5p hsa-miR-938 hsa-miR-939-3p hsa-miR-939-5p hsa-miR-940 hsa-miR-943
hsa-miR-944 hsa-miR-9500 hsa-miR-96-5p hsa-miR-98-5p hsa-miR-99a-5p
